InterPro Domains 2019
Organism: Homo sapiens
Source: Enrichr
Each entry lists genes whose proteins contain a domain or belong to a family.

## Serine aminopeptidase, S33
Genes: ABHD13, ABHD12, ABHD17C, ABHD17B, ABHD17A, ABHD12B, MGLL, ABHD15

## Serine/threonine-protein kinase OSR1/WNK, CCT domain
Genes: WNK1, WNK2, WNK3, STK39, WNK4, OXSR1

## Seven cysteines, N-terminal
Genes: MANSC4, SPINT1, MANSC1, LRP11, KIAA0319

## ShKT domain
Genes: CRISP2, CRISP3, CRISP1, MFAP2, MMP23B

## Sirtuin family, catalytic core domain
Genes: SIRT5, SIRT6, SIRT7, SIRT1, SIRT2, SIRT3, SIRT4

## Somatomedin B, chordata
Genes: ENDOU, ENPP1, ENPP2, PRG4, VTN

## Sortilin, C-terminal
Genes: SORT1, SORCS2, SORCS1, SORL1, SORCS3

## Sortilin, N-terminal
Genes: SORT1, SORCS2, SORCS1, SORL1, SORCS3

## Sorting nexin Vps5-like, C-terminal
Genes: SNX5, SNX2, SNX1, SNX32, SNX6

## Spen paralogue and orthologue SPOC, C-terminal
Genes: DIDO1, PHF3, RBM15, SPOCD1, SPEN, RBM15B

## Stromalin conservative domain
Genes: STAG3L2, STAG1, STAG3L1, STAG2, STAG3, STAG3L3

## Sulfite reductase [NADPH] flavoprotein alpha-component-like, FAD-binding
Genes: MTRR, POR, NOS3, NOS1, NOS2, NDOR1

## Sumo domain
Genes: SUMO2, SUMO1, SUMO4, SUMO3, SUMO1P1

## Synaptotagmin-like mitochondrial-lipid-binding domain
Genes: ESYT1, ESYT3, ESYT2, TEX2, PDZD8

## Syndecan/Neurexin domain
Genes: NRXN2, SDC3, SDC4, NRXN1, SDC1, NRXN3, SDC2

## TAFH/NHR1
Genes: TAF4B, CBFA2T3, TAF4, RUNX1T1, CBFA2T2

## TGS
Genes: TARS3, DRG1, DRG2, TARS1, TARS2

## TLDc domain
Genes: OXR1, NCOA7, TLDC2, MEAK7, TBC1D24, IFI44

## TMC domain
Genes: TMC2, TMC1, TMC8, TMC7, TMC6, TMC5, TMC4, TMC3

## TRASH domain
Genes: ZMYM1, ZMYM2, ZMYM3, ZMYM4, ZMYM5, ZMYM6, RPL24, RSL24D1

## Tensin-type phosphatase domain
Genes: TNS1, GAK, TPTE2, DNAJC6, PTEN, TPTE, TNS3, TNS2

## Tensin/EPS8 phosphotyrosine-binding domain
Genes: TNS1, EPS8L1, EPS8L2, EPS8L3, TNS4, TNS3, EPS8, TNS2

## Tesmin/TSO1-like CXC domain
Genes: TESMIN, KIF4B, EZH1, LIN54, EZH2, MSL2

## Thioesterase domain
Genes: THEM4, ACOT11, ACOT12, ACOT13, THEM5, LOC344967, ACOT7

## Thiolase, C-terminal
Genes: HADHB, SCP2, ACAT1, ACAA2, ACAA1, ACAT2

## Thiolase, N-terminal
Genes: HADHB, SCP2, ACAT1, ACAA2, ACAA1, ACAT2

## Thioredoxin-like fold
Genes: NXN, FAXC, NHLRC2, NXNL1, NXNL2

## Threonyl/alanyl tRNA synthetase, SAD
Genes: TARS3, AARS2, AARSD1, TARS1, TARS2, AARS1

## Thrombospondin, C-terminal
Genes: COMP, THBS1, THBS3, THBS2, THBS4

## Tim10-like
Genes: TIMM8B, TIMM9, TIMM8A, TIMM10B, TIMM13, TIMM10

## Transcription elongation factor S-II, central domain
Genes: DIDO1, PHF3, SPOCD1, TCEA3, TCEANC, TCEA2, TCEA1, TCEANC2

## Transcription factor AP-2, C-terminal
Genes: TFAP2B, TFAP2C, TFAP2D, TFAP2E, TFAP2A

## Transcription factor CBF/NF-Y/archaeal histone domain
Genes: CHRAC1, DR1, NFYB, NFYC, POLE3, POLE4, DRAP1

## Transcription factor, MADS-box
Genes: MEF2B, MEF2A, MEF2D, MEF2C, SRF

## Transferrin receptor-like, dimerisation domain
Genes: FOLH1, TFRC, FOLH1B, NAALAD2, NAALADL1

## Transient receptor ion channel domain
Genes: TRPC6, TRPC7, TRPC4, TRPC5, TRPC3, TRPC1

## Transketolase, C-terminal domain
Genes: BCKDHB, TKTL2, TKTL1, PDHB, TKT

## Transketolase-like, pyrimidine-binding domain
Genes: DHTKD1, BCKDHB, TKTL2, TKTL1, OGDHL, PDHB, TKT, OGDH

## Translation elongation factor EFTu/EF1A, C-terminal
Genes: EEF1A2, TUFM, EEF1A1, HBS1L, EEF1A1P5, GSPT2, GSPT1

## Transmembrane protein TMEM132, C-terminal
Genes: TMEM132E, TMEM132D, TMEM132A, TMEM132C, TMEM132B

